Organism: Danio rerio
Source: Gene Ontology annotations
Aspect: biological process
Evidence codes: IEA electronic annotation; ISS sequence or structural similarity

Genes annotated directly (2):
- nt5m (5',3'-nucleotidase, mitochondrial): involved in, IEA
- samhd1a (SAM domain and HD domain 1a): involved in, ISS

GO term: deoxyribonucleotide catabolic process
The chemical reactions and pathways resulting in the breakdown of a deoxyribonucleotide, a compound consisting of deoxyribonucleoside (a base linked to a deoxyribose sugar) esterified with a phosphate group at either the 3' or 5'-hydroxyl group of the sugar.
Identifier: GO:0009264
Synonyms: deoxyribonucleotide breakdown; deoxyribonucleotide catabolism; deoxyribonucleotide degradation
Parent terms: is a catabolic process; is a deoxyribonucleotide metabolic process
